# hsa-miR-4434

Organism: Homo sapiens
Source: Harmonizome dataset TargetScan Predicted Conserved microRNA Targets
Set type: microRNA
Association: target gene-microRNA associations predicted using conserved miRNA seed sequences
Measurement: association by computational motif search

Genes (415):
CDC20B FOSL1 PREPL SPCS3 MEDAG NPHS1 PPP3R1 THUMPD2 DSCAML1 SRR MEGF10 TESMIN BORCS7 RSKR NECAP1 ST6GAL1 FOXD2 RASGRF1 FBN1 RNF10 TMEM260 CD248 OTULIN ARHGEF4 ITGA9
SPOCK1 OPCML GAS2 NRIP2 NHSL1 PPP2R1A KGD4 KHNYN HCFC1 ASF1A NFIX OPN1LW SRD5A3 NETO1 AHCYL2 GRAMD2A DIXDC1 SLC25A36 DAZL GOLPH3L AQP1 UTP25 ATOH8 SLC38A7 NUMA1
FN1 PPP1R11 PA2G4 PHF8 LRRC8C SAR1A DAZ3 DAZ4 CYBRD1 DAZ1 DAZ2 TMCC2 CDK6 FAM110B PCP4L1 MYO1E CYRIA KIT TGIF2 EPB41L1 ANKRD65 KLHL22 KLHL27 ZC3H11A SOX8
STAT3 AP2B1 CSNK2A1 TRPM7 STK4 VMA12 PIM1 CCDC86 ITGA2B TCF4 FXR2 VAMP1 EMX1 HIF3A RASL10B MTCL1 ARHGAP30 CAND2 RELB ERBB2 GPR173 DIO2 ATXN3 RAB1B BCAS3
MECP2 SCN8A SMG7 OLFML2B RAP1A SPRR2G EIF4G3 PREP USP19 RECQL5 IFT22 WAC PDCD6IP CD93 SDK2 SLC8A3 CPEB4 GNL1 PCBP2 MNX1 DHCR7 CLCN6 TADA3 PITX3 RAB23
SYNPO2L CACNB2 FAM117B PRR9 MRPS27 DELE1 CCR5 PAPOLB RAB11A LRP4 LRRFIP2 CUL4B CYSLTR2 GRIK3 S100A16 RPTN HYCC1 TERF2 SF3B3 KCNH1 NEK8 DOCK3 UBE2N ALG9 AAK1
MSL1 PRKACA HNRNPU IFI44L DLST EPHB2 ETV4 DUSP7 FBXO21 FRAS1 SCAMP1 PNOC PSMD3 GNB4 ZNF652 SHOX2 SASH1 DDX6 SLC25A29 EIF4B ADRA2B NEUROD2 PAPOLA ZNF853 CASC3
ZNF80 KCTD20 CPEB2 PABPC1L2A CD2BP2 STMN3 PABPC1L2B ARMCX3 OLFM3 TEDDM1 ZFAND5 CREB1 PDPN FNBP4 SMARCAD1 PAX5 MSRB3 XBP1 ASTN1 SALL2 BRD3 RFT1 GPD1 PTPA YTHDC1
POGZ TRIM9 ELMOD2 IFFO2 TSC22D3 RFX1 IL13RA1 CACYBP TCF12 TET3 HOXB9 OCIAD1 POMGNT2 NXN G3BP2 AFF4 ACTN1 ZNF202 RANBP6 TBC1D4 DAPK2 VPS26B C1orf21 GNAI2 RAB5C
MTCP1 HELZ TBL1X FADS2 CD109 HDAC2 ATF7 BCL9 PPP2R5D PEA15 TTC21B SET FOXK1 LRRC10B FOXL2 TMOD1 IGDCC3 ZMAT1 KLF3 ZNF106 MARCHF5 KMT2D TMEM151A ADD2 B4GALT3
CHAD DDX3X SLF2 ZKSCAN2 METTL8 RPS6KA4 ZNF609 PPP2R2A UBFD1 ALDOC CERS3 BCKDHA CREB5 TM9SF3 NMT2 SEMA4F GALNT16 MAP3K3 TRIM62 ALKBH1 DDX17 FAF2 NIPSNAP1 DIS3 SIX3
PADI2 TSPAN5 SLC6A4 OLA1 TRIM46 FAM135B FAM163A SLC7A1 OSBPL7 PAG1 MBD6 HECTD4 PPP2R5C PALM MYADML2 USP27X NFAT5 SYNGAP1 SRL SANBR SPICE1 NAB2 TLX1 SHB CDK2AP2
CBL ZNF618 MAST3 HMG20A FBXO45 XRRA1 NOVA1 GGA1 FOXO3 RPS6KA3 PSMA5 EIF4E ACOX1 NAPEPLD APBA1 ZFP91 NUP50 PSD3 TRIOBP FGF12 LIMD2 GABRB3 RAP1GDS1 TSHZ2 CSNK1G1
PAFAH2 JADE2 PDLIM2 ZKSCAN1 POLR2F PHC2 GDAP1L1 MARK2 SCN2B SMARCA5 SLC25A1 AGO1 RCOR1 STUM GGCX MNT NLGN2 MR1 AMER1 SLC23A2 NPAS4 CREB3L2 RPRD1A PDE4A COL1A1
ATP6V0A1 BMPR2 CTSS SLC38A12 RIOX2 SPPL3 ANKRD33B SAMD4B ELMO1 WDTC1 ZNF275 MAPK8IP3 TOMM34 RIMS3 TMEM178B TRAF3 RLIM ATRX RAI1 TRMT9B SP1 SYNPO2 LIN28A HIF1AN MATCAP1
PTPN11 KDM7A SBK1 KCMF1 BSN FOSB MED1 TNRC6B ASPNAT PLCXD3 SLC30A4 NFYA TUB ARL3 SYT7 ATXN1L PHF24 PRDM15 DICER1 VANGL2 ACVR2B STX3 KCNN3 PLAGL2 SNX27
B3GNT7 BAHCC1 TRAM2 CHTF8 TNS1 TRABD2B LPP IL16 ST8SIA2 ZDHHC3 FAM227A KCNA6 PACSIN1 VANGL1 SNTB2

Link: http://www.targetscan.org/cgi-bin/targetscan/vert_70/targetscan.cgi?mirg=hsa-miR-4434
